DNA damage checkpoint signaling
Arabidopsis thaliana, Gene Ontology annotations

A signal transduction process that contributes to a DNA damage checkpoint.

Identifier: GO:0000077
Synonyms: DNA damage checkpoint; signal transduction involved in DNA damage checkpoint
Parent terms: is a DNA integrity checkpoint signaling; is a signal transduction in response to DNA damage
Child terms with annotated genes: mitotic DNA damage checkpoint signaling (11)
Aspect: biological process
Evidence codes: IBA biological aspect of ancestor; IEA electronic annotation; IGI genetic interaction; IMP mutant phenotype

Genes annotated directly (6):
- AT1G52530 (Hus1-like protein): involved in, IEA
- AT4G17760 (PCNA domain-containing protein): involved in, IEA
- ATR (Ataxia telangiectasia-mutated and RAD3-like protein): involved in, IBA
- FBL17 (RNI-like superfamily protein): acts upstream of or within, IGI with WEE1 PMID:33574575
- RAD9 (cell cycle checkpoint control protein family): involved in, IEA
- SOG1 (NAC (No Apical Meristem) domain transcriptional regulator superfamily protein): acts upstream of or within, IMP PMID:12750343

Further genes annotated to more specific terms (10):
- AT1G77620 (P-loop containing nucleoside triphosphate hydrolases superfamily protein)
- MUS81 (Restriction endonuclease, type II-like superfamily protein)
- EME1B (essential meiotic endonuclease 1B)
- EME1A (essential meiotic endonuclease 1A)
- AT5G39770 (Restriction endonuclease, type II-like superfamily protein)
- ATRAD17 (RADIATION SENSITIVE 17)
- AT4G14970 (fanconi anemia group D2 protein)
- MRE11 (DNA repair and meiosis protein (Mre11))
- NBS1 (nijmegen breakage syndrome 1)
- AT5G52950 (LIM domain protein)
